chemical compound accumulation: increased (phosphatidylcholine)
Saccharomyces cerevisiae S288C, Saccharomyces Genome Database phenotype annotations

Parent terms: is a chemical compound accumulation: increased

Genes whose perturbation gives this phenotype (15):
- ATG15 (triglyceride lipase ATG15): null, classical genetics PMID:27543826
- LDH1 (triacylglycerol lipase): null, classical genetics, cells grown on media containing oleic acid as the sole carbo, excess accumulation of polar lipids PMID:21478434
- MET31 (Met31p): null, classical genetics, low methionine (0.13mM) PMID:32648914
- MET4 (Met4p): null, classical genetics, low methionine (0.13mM) PMID:32648914
- MGL2 (putative carboxylic ester hydrolase): overexpression, classical genetics PMID:26991558
- OLE1 (stearoyl-CoA 9-desaturase): conditional, classical genetics, slight increase in the level of PE, accompanied by a shift toward saturated species and a loss of di PMID:41060802
- PHO84 (phosphate transporter PHO84): null, classical genetics, level of phosphatidylcholine drastically increased relative to wt cells PMID:32462239
- PHO86 (Pho86p): null, classical genetics, level of phosphatidylcholine drastically increased relative to wt cells PMID:32462239
- PHO87 (SPX domain-containing inorganic phosphate transporter): null, classical genetics, level of phosphatidylcholine increased relative to wt cells PMID:32462239
- PHO89 (Pho89p): null, classical genetics, level of phosphatidylcholine increased relative to wt cells PMID:32462239
- PHO91 (Pho91p): null, classical genetics, level of phosphatidylcholine increased relative to wt cells PMID:32462239
- PIS1 (CDP-diacylglycerol--inositol 3-phosphatidyltransferase): repressible, classical genetics PMID:19456874
- PSD1 (phosphatidylserine decarboxylase 1): null, classical genetics, both cellular and mitochondrial levels increased PMID:27226479
- SND3 (Snd3p): null, classical genetics, level of phosphatidylcholine increased relative to wt cells PMID:32462239
- UPS1 (Ups1p): null, classical genetics, increase in the phosphatidylcholine content of ER-enriched membranes of the null mutant PMID:33497623; null, classical genetics, significant increase in the levels of phosphatidylcholine levels in whole cells of the null mutant PMID:33497623
